# secretory vesicle

Organism: Drosophila melanogaster
Source: Gene Ontology annotations
Aspect: cellular component
Evidence codes: IBA biological aspect of ancestor; IDA direct assay

A cytoplasmic, membrane bound vesicle that is capable of fusing to the plasma membrane to release its contents into the extracellular space.

Genes annotated directly (3):
- stac (staccato): is active in, IBA | located in, IDA PMID:27323327
- Rab10 (Rab10): is active in, IBA
- unc-13-4A (unc-13-4A): is active in, IBA

Further genes annotated to more specific terms (99):
- 7B2 (7B2)
- AP-1gamma (Adaptor Protein complex 1, gamma subunit)
- AP-2mu (Adaptor Protein complex 2, mu subunit)
- Atet (ABC transporter expressed in trachea)
- BORCS5 (BLOC-1 related complex subunit 5)
- brp (bruchpilot)
- btsz (bitesize)
- Cadps (Calcium-dependent secretion activator)
- CanA1 (Calcineurin A1)
- CanB (Calcineurin B)
- CanB2 (Calcineurin B2)
- Catsup (Catecholamines up)
- CG13855 (uncharacterized protein)
- CG1418 (uncharacterized protein)
- CG14490 (uncharacterized protein)
- CG16984 (uncharacterized protein)
- CG2611 (uncharacterized protein)
- CG30429 (uncharacterized protein)
- CG32536 (uncharacterized protein)
- CG5235 (uncharacterized protein)
- Chc (Clathrin heavy chain)
- Clc (Clathrin light chain)
- cmpy (crimpy)
- comt (comatose)
- cpx (complexin)
- Csp (Cysteine string protein)
- Dap160 (Dynamin associated protein 160)
- Dop1R2 (Dopamine 1-like receptor 2)
- dpp (decapentaplegic)
- Dysb (Dysbindin)
- Eps-15 (Epidermal growth factor receptor pathway substrate clone 15)
- Frq2 (Frequenin 2)
- Fuca (alpha-L-fucosidase)
- fwe (flower)
- gbb (glass bottom boat)
- Gdi (GDP dissociation inhibitor)
- Hdc (Histidine decarboxylase)
- Hip14 (Huntingtin-interacting protein 14)
- IA-2 (IA-2 protein tyrosine phosphatase)
- ICA69 (Islet cell autoantigen 69 kDa)
- Itpr (Inositol 1,4,5,-trisphosphate receptor)
- jeb (jelly belly)
- Lamp1 (Lamp1)
- LanA (Laminin A)
- lap (like-AP180)
- lovit (loss of visual transmission)
- Mctp (Multiple C2 domain and transmembrane region protein)
- mfr (misfire)
- MFS9 (Major Facilitator Superfamily Transporter 9)
- nSyb (neuronal Synaptobrevin)
- nwk (nervous wreck)
- olf413 (olf413)
- PICK1 (Protein interacting with C kinase 1)
- prt (portabella)
- Rab11 (Rab11)
- Rab27 (Rab27)
- Rab3 (Rab3)
- Rab3-GAP (Rab3 GTPase activating protein)
- Rab3-GEF (Rab3 GDP-GTP exchange factor)
- Rab35 (Rab35)
- Rab5 (Rab5)
- Rab8 (Rab8)
- Rab9 (Rab9)
- Rep (Rab escort protein)
- rogdi (rogdi)
- Rop (Ras opposite)
- Rph (Rabphilin)
- Scamp (scamp)
- Septin4 (Septin 4)
- sky (skywalker)
- Snap24 (Synaptosomal-associated protein 24kDa)
- Snapin (SNAP associated protein)
- snky (sneaky)
- spas (spastin)
- stnA (stoned A)
- stnB (stoned B)
- Swip-1 (Swiprosin-1)
- Syb (Synaptobrevin)
- Syn (Synapsin)
- Syngr (Synaptogyrin)
- Syt1 (Synaptotagmin 1)
- Syt12 (Synaptotagmin 12)
- Syt4 (Synaptotagmin 4)
- Syt7 (Synaptotagmin 7)
- Sytalpha (Synaptotagmin alpha)
- Sytbeta (Synaptotagmin beta)
- Syx1A (Syntaxin 1A)
- Syx6 (Syntaxin 6)
- Syx7 (Syntaxin 7)
- Tbh (Tyramine beta hydroxylase)
- tum (tumbleweed)
- unc-13 (unc-13)
- Vap33 (VAMP-associated protein 33kDa)
- VGAT (Vesicular GABA Transporter)
- VGlut (Vesicular glutamate transporter)
- Vha100-1 (Vacuolar H[+] ATPase 100kD subunit 1)
- Vmat (Vesicular monoamine transporter)
- Vps45 (Vacuolar protein sorting 45)
- wls (wntless)

Identifier: GO:0099503
Parent terms: is a cytoplasmic vesicle
Child terms with annotated genes: secretory granule (29); exocytic vesicle (77)
